# WAY-244307

Organism: Homo sapiens
Source: Probes & Drugs

Targets (4):
- KDM4E (lysine demethylase 4E): biochemical pActivity 4.6
- HPGD (15-hydroxyprostaglandin dehydrogenase): biochemical pActivity 4.65
- HSD17B10 (hydroxysteroid 17-beta dehydrogenase 10): biochemical pActivity 4.55
- ALDH1A1 (aldehyde dehydrogenase 1 family member A1): biochemical pActivity 4.55
